Disease: Huntington Disease, Late Onset
Species: Homo sapiens
Database: DisGeNET, all sources
UMLS: C0393574
Class: Disease or Syndrome

Score 0.3 or more (12):
CNR1 RCAN1 SLC29A1 FAAH GDNF HTT MAOA MAOB OGG1 AIFM1 IP6K2 DIABLO
